Organism: Homo sapiens
Source: Enrichr library Rummagene transcription factors
Set type: gene sets mined from supplementary tables of open-access papers
Resource: https://rummagene.com/

Genes (182):
ABI3BP, ACAN, ACTA1, ACTN4, ADAM9, AEBP1, ALB, ALDH1A1, ANGPT1, ANXA1, APOA1, APOE, APP, ATP5F1A, B2M, BGN, BMP1, C1R, CALD1, CALR, CCDC80, CCN2, CD109, CDH2, CEMIP,
CFB, CFH, CHAD, CILP, CLEC11A, CLIC1, CLSTN1, CLU, COL11A1, COL14A1, COL2A1, COL4A2, COL5A1, COL5A2, COL6A1, COL6A2, COL6A3, COL7A1, COMP, COTL1, CRLF1, CTHRC1, CTSA, CTSB, CTSD,
CTSL, CTSV, CXCL12, DCN, ECM1, EDIL3, EFEMP1, EFEMP2, EMILIN1, ENO1, ENO3, FABP1, FAM3C, FBLN1, FBN1, FGA, FGB, FGG, FN1, FNDC1, GALNT1, GALNT5, GANAB, GAS6, GGH,
GLUD1, GLUD2, GOLM1, GPI, HMCN1, HPX, HSP90AA1, HSP90AA4P, HSP90B1, HSP90B2P, HSPB1, HSPD1, HSPE1, HSPG2, HTRA1, IGFBP7, IL6, ITIH1, LAMA1, LAMA4, LAMB1, LAMC1, LASP1, LBP, LMNA,
LOXL2, LTBP1, LTBP2, LUM, MAN1A1, MANBA, MDH1, MDH2, MMP1, MMP10, MMP13, MMP2, MXRA8, MYH9, NID1, NID2, NRP1, NUCB1, NUCB2, OGN, OLFML3, P4HB, PDIA3, PDIA4, PDIA6,
PFN1, PGK1, PKM, PLEC, PLG, PLTP, POSTN, PRDX1, PRDX2, PRG4, PROS1, PRSS1, PRSS2, PRSS23, PRSS3, PRSS3P2, PTGDS, PTK7, PXDN, QSOX1, RCN1, S100A11, S100A6, SBSN, SDF4,
SEMA7A, SEMG1, SEMG2, SERPINA1, SERPINE1, SERPINE2, SERPING1, SMOC1, SPOCK1, SPON2, SRGN, SRPX, SRPX2, STC2, TAGLN, TGFB2, TGFBI, THBS1, THBS2, TIMP1, TKT, TNC, TPI1, TPM4, TPP1,
TUBA1C, TUBB, VASN, VCAN, VCL, YWHAQ, YWHAZ

Gene set: PMC7789679-13287 2020 2062 MOESM3 ESM.docx-1-Supplementary Table 2 MSC Secretome Following Traumatic CM Stimulation MSC
Study: PMC7789679
